# D-aminoacyl-tRNA deacylase activity

Organism: Xenopus laevis
Source: Gene Ontology annotations
Aspect: molecular function
Evidence codes: IEA electronic annotation

Catalysis of the reaction: a D-aminoacyl-tRNA + H2O = a D-alpha-amino acid + a tRNA + H+.  Removal of a D-amino acid from a charged tRNA.

Genes annotated directly (2):
- dtd1.L (D-aminoacyl-tRNA deacylase 1 L homeolog): enables, IEA
- dtd2.L (D-tyrosyl-tRNA deacylase 2 (putative) L homeolog): enables, IEA

Identifier: GO:0051499
Parent terms: is a aminoacyl-tRNA deacylase activity
